positive regulation of inflammatory response to antigenic stimulus
Rattus norvegicus, Gene Ontology annotations

Any process that activates or increases the frequency, rate, or extent of an inflammatory response to an antigenic stimulus.

Identifier: GO:0002863
Synonyms: up regulation of inflammatory response to antigenic stimulus; up-regulation of inflammatory response to antigenic stimulus; upregulation of inflammatory response to antigenic stimulus
Parent terms: is a regulation of inflammatory response to antigenic stimulus; is a positive regulation of inflammatory response; is a positive regulation of immune response
Regulates: positively regulates inflammatory response to antigenic stimulus
Child terms with annotated genes: positive regulation of acute inflammatory response to antigenic stimulus (14); positive regulation of chronic inflammatory response to antigenic stimulus (2)
Aspect: biological process
Evidence codes: IEA electronic annotation; ISO sequence orthology; ISS sequence or structural similarity

Genes annotated directly (4):
- Cd24 (CD24 molecule): acts upstream of or within, ISO
- Cd28 (Cd28 molecule): acts upstream of or within, ISO
- Cd81 (Cd81 molecule): involved in, ISS; ISO
- Kars1 (lysyl-tRNA synthetase 1): involved in, IEA; ISO

Further genes annotated to more specific terms (16):
Btk, Lta, Ccr7, Fcgr1a, C3, LOC134481532, Fcer1a, Zp3, Fcgr2a, Tnf, RT1-A2, Igh-6, Igg-2a, Cnr1, Fcer1g, Park7
